# microtubule-based transport (GO:0099111)

Organism: Homo sapiens
Source: miEAA, GO Annotations indirect mature

microRNAs (7):
hsa-let-7b-5p, hsa-miR-106b-5p, hsa-miR-16-5p, hsa-miR-17-5p, hsa-miR-26b-5p, hsa-miR-324-5p, hsa-miR-421
